melanosome assembly
Homo sapiens, Gene Ontology annotations

The aggregation, arrangement and bonding together of a set of components to form a melanosome, a tissue-specific, membrane-bounded cytoplasmic organelle within which melanin pigments are synthesized and stored.

Identifier: GO:1903232
Synonyms: melanosome formation
Parent terms: is a melanosome organization; is a organelle assembly
Aspect: biological process
Evidence codes: IBA biological aspect of ancestor; IDA direct assay; IMP mutant phenotype; NAS non-traceable author statement

Genes annotated directly (19):
- ABCB6 (ATP binding cassette subfamily B member 6 (LAN blood group)): involved in, IDA PMID:29940187
- AP1B1 (adaptor related protein complex 1 subunit beta 1): involved in, NAS PMID:23247405
- AP1G1 (adaptor related protein complex 1 subunit gamma 1): involved in, NAS PMID:23247405
- AP1M1 (adaptor related protein complex 1 subunit mu 1): involved in, NAS PMID:23247405
- AP1S1 (adaptor related protein complex 1 subunit sigma 1): involved in, NAS PMID:23247405
- AP1S2 (adaptor related protein complex 1 subunit sigma 2): involved in, NAS PMID:23247405
- AP1S3 (adaptor related protein complex 1 subunit sigma 3): involved in, NAS PMID:23247405
- AP3B1 (adaptor related protein complex 3 subunit beta 1): involved in, NAS PMID:23247405
- AP3D1 (adaptor related protein complex 3 subunit delta 1): involved in, NAS PMID:23247405
- AP3M1 (adaptor related protein complex 3 subunit mu 1): involved in, NAS PMID:23247405
- AP3S1 (adaptor related protein complex 3 subunit sigma 1): involved in, NAS PMID:23247405
- AP3S2 (adaptor related protein complex 3 subunit sigma 2): involved in, NAS PMID:23247405
- HPS1 (HPS1 biogenesis of lysosomal organelles complex 3 subunit 1): involved in, IDA PMID:23084991; NAS PMID:23174301; IBA
- HPS3 (HPS3 biogenesis of lysosomal organelles complex 2 subunit 1): involved in, NAS PMID:23247405
- HPS4 (HPS4 biogenesis of lysosomal organelles complex 3 subunit 2): involved in, IDA PMID:23084991; NAS PMID:23174301; IBA
- HPS5 (HPS5 biogenesis of lysosomal organelles complex 2 subunit 2): involved in, NAS PMID:23247405
- HPS6 (HPS6 biogenesis of lysosomal organelles complex 2 subunit 3): involved in, NAS PMID:23247405
- RAB32 (RAB32, member RAS oncogene family): involved in, IMP PMID:22511774; IDA PMID:23084991
- RAB38 (RAB38, member RAS oncogene family): involved in, IMP PMID:22511774; IDA PMID:23084991

Complexes and other annotated entities (7):
- BLOC-2 complex: involved in, NAS PMID:23247405
- BLOC-3 complex: involved in, NAS PMID:23174301
- Ubiquitous AP-1 Adaptor complex, sigma1a variant: involved in, NAS PMID:23247405
- Ubiquitous AP-1 Adaptor complex, sigma1b variant: involved in, NAS PMID:23247405
- Ubiquitous AP-1 Adaptor complex, sigma1c variant: involved in, NAS PMID:23247405
- Ubiquitous AP-3 Adaptor complex, sigma3a variant: involved in, NAS PMID:23247405
- Ubiquitous AP-3 Adaptor complex, sigma3b variant: involved in, NAS PMID:23247405
